Organism: Danio rerio
Source: Alliance of Genome Resources disease annotations
Evidence codes: IEA electronic annotation

Associated genes (2):
- si:dkey-11f4.7 (si:dkey-11f4.7): implicated via orthology, IEA based on pezo-1 (Cel)
- piezo1 (piezo type mechanosensitive ion channel component 1 (Er blood group)): implicated via orthology, IEA based on pezo-1 (Cel)

Disease: distal arthrogryposis type 5
A distal arthrogryposis characterized by distal arthrogryposis with ocular abnormalities that has material basis in heterozygous gain of function mutation in the PIEZO2 gene on chromosome 18p11.22-p11.21.
Identifier: DOID:0111608
Synonyms: arthrogryposis-oculomotor limitation-electroretinal anomalies syndrome; arthrogryposis with oculomotor limitation and electroretinal abnormalities; DA5; DAIIB; distal arthrogryposis type IIb; distal arthrogryposis with ophthalmoplegia
Parent terms: is a distal arthrogryposis; is a autosomal dominant disease; is a ophthalmoplegia; is a retinal disease
